Organism: Canis lupus familiaris
Source: Gene Ontology annotations
Aspect: biological process
Evidence codes: IBA biological aspect of ancestor; IEA electronic annotation

Genes annotated directly (3):
- TNKS (tankyrase): involved in, IBA
- TNKS2 (tankyrase 2): involved in, IBA; IEA
- NABP2 (nucleic acid binding protein 2): involved in, IEA

GO term: positive regulation of telomere capping
Any process that activates or increases the frequency, rate or extent of telomere capping.
Identifier: GO:1904355
Synonyms: positive regulation of telomere end protection; up regulation of telomere capping; up regulation of telomere end protection; up-regulation of telomere capping; up-regulation of telomere end protection; upregulation of telomere capping
Parent terms: is a positive regulation of telomere maintenance; is a regulation of telomere capping
Regulates: positively regulates telomere capping
